Transcription factor: NR4A2 (nuclear receptor subfamily 4 group A member 2)
Species: Homo sapiens
Database: ChEA3 tissue library, cervix
Content: genes co-expressed with the factor in samples of this tissue

Co-expressed genes (300):
ZNF331, GEM, NFIL3, TRBVB, CHMP1B, SERTM1, TAC1, FOXF1, C1QL2, NR4A3, DUSP1, EVX2, SOCS1, MSX2, SLC7A14, MEDAG, ADAMTS1, DOK6, AC009237.2, KRTAP17-1, EEF1A1P40, INSIG1, DACT1, PTGER2, LIMS4,
ID2, FAM90A20, ASCL1, RP11-1033H12.3, RP11-267C16.2, RP11-846F4.11, SETD6P1, OR1I1, VPS35L, RP11-72M10.4, CTD-2195M15.1, RP11-598D12.5, EGR3, HMGN1P5, RP11-1396O13.22, RP11-241N4.2, RP11-68D16.2, NUPR1, OR7E160P, U66059.29, RP11-471N19.1, GHR, STC1, NAP1L5, RP11-580P21.1,
RP11-90P16.1, VN1R76P, RP11-812E19.14, ETS2, FOS, HAND2, PROX1, BTG2, TRIM51JP, FSHR, ING1, RP11-74K11.1, CHSY1, AC006033.22, RILPL2, AC139085.2, RASD1, RP11-449I17.9, ZC3H12A, RFTN2, CREM, NAP1L4P2, C18orf32, FABP5P14, WBP2P1,
TP53INP2, COX6B1P6, HSPB2, SATB1, ARRDC3, DNALI1, RSPO2, GADD45G, HYPK, B3GALNT2P1, TSPYL3, IDI1, RP11-11A9.2, DEFB125, BTBD19, MAP3K8, CHRM2, MCL1, IRF4, EGR1, METTL15P3, SOX6, OR13C5, PLAAT5, RGS2,
RBM7, EGR2, KIT, ZNF394, HAS1, RP11-109P14.2, FAM43A, MMP23A, EIF2AP4, IGKV1OR2-1, AL139333.1, AC026369.1, MYT1L, SAR1AP4, NNAT, IL6, THAP2, BHLHE23, BEST1, RXFP1, MTND2P30, FOSB, CYP27A1, BCL2L11, RP11-63E5.1,
RP4-592A1.4, FAM86B3P, RP11-290I21.2, PLXNC1, ANKRD53, ITPRIP, TSHZ1, PLEKHH2, COQ10B, PIGFP1, FN3K, PBLD, LLPH, FGF16, RP11-1236K1.8, PLXDC2, P2RX4, THEM7P, SLC30A4, TTC7B, SLA2, RRN3P1, CD200, MITF, ADGRA2,
TMEM119, METTL21C, CIDEA, SGK3, PCDHGA5, GPNMB, TSHB, ATF3, RP5-944M2.4, PCDHGA6, RHOJ, AC073065.3, LHFPL3, MCHR1, CPQ, LLNLF-191C12.1, CFAP221, ZNF665, RUNX1, DRC9, RP11-363I22.3, TCEAL5, GREM1, ARHGAP24, EIF4EBP3,
RP11-44F14.1, ERN1, CAMK2D, TRIM22, P2RX5-TAX1BP3, RPSAP33, S1PR3, CRYAB, JMJD6, RUFY3, DNAAF1, VGLL2, WIPF1, MYZAP, PTGER3, SSBP2, SPATA18, ALPK1, RP1-172I22.1, KLB, NAGK, COL21A1, TMEM192, MAN1C1, DNAJC18,
GSC, TSHZ3, GLIPR2, HTRA4, RP11-422P24.9, NUP210L, SH3BGRL, KLF9, ADCY8, AKAP19, KCNJ18, CSRNP1, ZEB2, RBM24, TMEM252, COL6A6, VIM, RORB, ZNF426, LRRN4CL, DPP4, RHOU, CAPS, RCAN2, AFF2,
CA14, RPS15AP11, ZNF347, MFAP5, ANK2, FGF7, LONRF2, CNTN3, SMIM14, CSRNP3, DACH1, LRCH2, TCF4, IAPP, PLEKHD1, ARHGEF40, GVINP2, TMEM140, GPR137C, GGCX, HSPE1P26, UNC13C, ALDH1A2, RGS16, C1orf56,
MRPS36P4, DUSP5, NLRP1, KDM7A, SPOCK1, AC010904.1, SLC4A5, BST1, TWIST2, TACR3, RP11-178L8.1, DGKI, TRIM73, METRNL, NMUR2, TGIF1, IFFO1, GLB1L3, ASB18, EIF1B, BRI3, SLC10A1, LIF, F2RL3, TMEM145,
LPAR6, CCDC152, SMIM7, GBP2, EMC3, KIAA1755, CTD-2547E10.5, TBX3, RP11-368P15.1, ZNF563, DENND2A, AC012314.19, PHLDA1, SELENOS, MKX, SDF2, RHOB, ALDH2, CH17-333M13.1, RPL7AP6, ARL10, DNAJB9, RNF130, PRSS35, PARP8
